Transcription factor: POU5F1B (POU class 5 homeobox 1B)
Species: Homo sapiens
Database: ChEA3 tissue library, upper GI
Content: genes co-expressed with the factor in samples of this tissue

Co-expressed genes (300):
RP11-747I9.1, SPACA1, YPEL5P2, FAM209A, BTF3P7, CTD-2015H6.2, RPL23AP59, TMED11P, DCAF4, TPT1P5, RPL23AP85, FNDC5, RP11-512F24.1, YTHDF2P1, PHB1P19, TESK2, GOLGA8Q, SRRD, RP11-275I14.2, ANGPT4, MEI4, ARSB, MTCO1P15, RP11-254G11.1, RP11-570G20.1,
RP11-139K1.2, LY6G6E, SLC2A10, RP11-345J13.1, FADS1, SLC60A2, B3GNT9, RIPOR2, SLC13A4, ECD, TMEM126A, TAF1C, MAP3K12, IPO4, OCRL, ABCC10, NCOR1P1, WDR36, RNF146, ZNF781, FAM114A2, RPL23AP61, ASMTL, TANC1, NSF,
ADGRE4P, RP11-368M16.3, ARHGAP42, ADAMTS2, SIGLEC9, GTF2H2, RTL8C, ARL5C, RPL24P8, TENM1, CCDC6, RP11-405L18.4, RPL17P45, SCGB2B2, UBQLN2, MS4A2, FAM156B, GCAT, RP11-264F23.1, MMRN2, RP11-372E1.1, BAX, NHP2, LAMP3, RP11-481E4.1,
IWS1, ZG16, ADAM3A, ANKRD20A19P, DUSP28, AC068044.1, HNMT, GPR34, RP11-215A21.2, ATP5MC1, RNF14, RP11-307P22.1, OSGIN1, MICE, IVD, CCDC25, PSPC1, RP11-347J14.4, CDADC1, MRPS14, BTN3A3, RPL29P25, CCSAP, SEPSECS, FAM171A2,
GDF5-AS1, FRMPD1, ZNF75D, TMPRSS7, NMRAL1, SANBR, FGD1, DYNC2LI1, MAN1B1, CDO1, MAST2, RP11-687F6.4, TUBGCP3, RP11-400K9.1, SLC71A2, POGLUT3, KBTBD12, TBC1D19, AXIN1, RUFY2, UTP11, BCL9, GRB10, FBXO17, METAP1D,
RP11-92K2.2, MAP3K10, RP1-76C18.1, PARP6, USP9YP30, LCTL, SCARB2, GLI2, RP11-234A1.1, STRN3, GFAP, LLPH, PLGLA, E2F3P2, CLLU1, IMMT, ZNF566, IFT25, USP37, FBXW12, GPRASP3, KLHL22, PMCHL1, RFXANK, DMBT1L1,
SLC35B3, UBE2N, HSD11B1L, AC005176.2, CDH2, CENATAC, CNEP1R1, ABHD4, RPLP0P6, MKKS, CYYR1, TTLL2, RPL23AP48, LRRC37A17P, CTD-3105H18.18, MEX3B, ZNF134, SLC75A1, CYGB, NINL, SPRY3, TDRD3, HPSE, PALM, MDM4,
MTX2, LY6G5B, HCST, ASZ1, CCNJL, KLHL20, CREBZF, PKD2L2, RASGRF2, C4orf36, CDC45, GALT, RP11-226E21.4, RBMS2, ALG3, EVA1B, RPL24P4, SEC22C, PRR29, SLC30A8, ISL2, PHF13, TLK2, LRIG2, RP11-51O6.1,
SPATA7, MARCHF8, RP11-848G14.5, ADGRB3, ELP2, RPL12P4, EIF3L, LY75, AC007969.5, CCDC162P, CEP350, ACVR1, TMEM168, ZNF581, ARMCX2, ZNF99, TSPAN18, TMEM266, FOXJ2, JAGN1, RABIF, CFHR1, NGRN, HMGN1P10, GP1BB,
STING1, GVINP1, CCDC68, SMARCD3, TMX1, CEACAM22P, TSC2, PAGR1, EIF2B2, DNAH2, CREBBP, THAP7, ELOVL6, ZFP42, RP11-64C12.3, FAIM, RNASEH2B, MIA2, TIMP2, ZRANB3, SHOX2, XTBD1, FAM74A4, CFAP418, CCDC142,
SDK2, GTPBP10, ENPP6, PCDH18, NEFH, FDXACB1, TXLNA, MTBP, NOTCH3, WDR41, IYD, TMEM120A, CASTOR3P, PARP16, CSNK1G3, GMCL1, BIVM, LTBP4, GOLGA2P5, CFAP206, ABC7-42404400C24.1, RIF1, SLC35B2, QKI, DCTN3,
STAG1, FAM149A, RPS27P23, C1QL1, YLPM1, KLHL33, BFSP1, SMO, STRC, TGFBRAP1, RPL10P1, NME4, C10orf71, QPRT, ACSM2B, NFIB, TRIM39, ZNF341, TRMT13, EYS, PRMT6, ATG4C, OMA1, C5AR2, CRX
